# rT3

Organism: Homo sapiens
Source: Probes & Drugs

Targets (4):
- NR1I2 (nuclear receptor subfamily 1 group I member 2): biochemical pActivity 4.9
- AGTR2 (angiotensin II receptor type 2): biochemical pActivity 4.53
- SLCO1C1 (solute carrier organic anion transporter family member 1C1): cellular pActivity 6.04
- PPARG (peroxisome proliferator activated receptor gamma): biochemical pActivity 6.2; cellular pActivity 5.42
